Phenotype: competitive fitness: decreased (glucitol)
Species: Saccharomyces cerevisiae S288C
Database: Saccharomyces Genome Database phenotype annotations
Parent terms: is a competitive fitness: decreased

Genes whose perturbation gives this phenotype (15):
- CAF4 (Caf4p): null, systematic mutation set PMID:12140549
- GCS1 (GTPase-activating protein GCS1): null, systematic mutation set PMID:12140549
- GPD1 (glycerol-3-phosphate dehydrogenase (NAD(+)) GPD1): null, systematic mutation set PMID:12140549
- HOG1 (mitogen-activated protein kinase HOG1): null, systematic mutation set PMID:12140549
- PBS2 (mitogen-activated protein kinase kinase PBS2): null, systematic mutation set PMID:12140549
- RAD34 (Rad34p): null, systematic mutation set PMID:12140549
- RCY1 (Rcy1p): null, systematic mutation set PMID:12140549
- SWM2 (Swm2p): null, systematic mutation set PMID:12140549
- TRP1 (phosphoribosylanthranilate isomerase TRP1): null, systematic mutation set PMID:12140549
- TRP2 (anthranilate synthase TRP2): null, systematic mutation set PMID:12140549
- YDL023C: null, systematic mutation set PMID:12140549
- YDR008C: null, systematic mutation set PMID:12140549
- YDR535C: null, systematic mutation set PMID:12140549
- YGR182C: null, systematic mutation set PMID:12140549
- YPS1 (aspartyl protease): null, systematic mutation set PMID:12140549
